HCC-78
Homo sapiens, Harmonizome dataset Sanger Dependency Map Cancer Cell Line Proteomics

cell line derived from Non-Small Cell Lung Carcinoma Metastasis (Cell Model Passports, SIDM01068)

Link: https://cellmodelpassports.sanger.ac.uk/passports/SIDM01068
Set type: cell line
Association: gene-cell line associations by differential expression of genes across cell lines
Measurement: protein expression by mass spectrometry

Higher abundance (98):
- ADGRF1 (adhesion G protein-coupled receptor F1)
- AKAP6 (A-kinase anchoring protein 6)
- ALDH7A1 (aldehyde dehydrogenase 7 family member A1)
- ANXA10 (annexin A10)
- ANXA11 (annexin A11)
- APOB (apolipoprotein B)
- APOE (apolipoprotein E)
- ARHGEF11 (Rho guanine nucleotide exchange factor 11)
- ATXN7L3B (ataxin 7 like 3B)
- BROX (BRO1 domain and CAAX motif containing)
- C1orf116 (chromosome 1 open reading frame 116)
- C2CD5 (C2 calcium dependent domain containing 5)
- CA9 (carbonic anhydrase 9)
- CCDC6 (coiled-coil domain containing 6)
- CCNK (cyclin K)
- CCNYL1 (cyclin Y like 1)
- CD47 (CD47 molecule)
- CDC50B (cell division cycle 50 P4-ATPase accessory subunit B)
- CDC73 (cell division cycle 73)
- CEACAM6 (CEA cell adhesion molecule 6)
- CHPF (chondroitin polymerizing factor)
- CIB1 (calcium and integrin binding 1)
- CLASP1 (cytoplasmic linker associated protein 1)
- COA4 (cytochrome c oxidase assembly factor 4 homolog)
- CPD (carboxypeptidase D)
- CPS1 (carbamoyl-phosphate synthase 1)
- CTR9 (CTR9 component of Paf1/RNA polymerase II complex)
- CTSS (cathepsin S)
- CYB5A (cytochrome b5 type A)
- DDAH1 (dimethylarginine dimethylaminohydrolase 1)
- DDX19A (DEAD-box helicase 19A)
- EPN1 (epsin 1)
- GALM (galactose mutarotase)
- GEMIN4 (gem nuclear organelle associated protein 4)
- GLS2 (glutaminase 2)
- GLUL (glutamate-ammonia ligase)
- GOLM1 (golgi membrane protein 1)
- GOT2 (glutamic-oxaloacetic transaminase 2)
- GPR107 (G protein-coupled receptor 107)
- HMGCL (3-hydroxy-3-methylglutaryl-CoA lyase)
- HNF1A (HNF1 homeobox A)
- HPF1 (histone PARylation factor 1)
- HSPBP1 (HSPA (Hsp70) binding protein 1)
- IKBKB (inhibitor of nuclear factor kappa B kinase subunit beta)
- INTS7 (integrator complex subunit 7)
- LACTB2 (lactamase beta 2)
- LPCAT1 (lysophosphatidylcholine acyltransferase 1)
- LPP (LIM domain containing preferred translocation partner in lipoma)
- MAP3K7 (mitogen-activated protein kinase kinase kinase 7)
- MCDR3 (macular dystrophy, retinal 3)
- MRPL32 (mitochondrial ribosomal protein L32)
- MSI1 (musashi RNA binding protein 1)
- MUC4 (mucin 4, cell surface associated)
- MUL1 (mitochondrial E3 ubiquitin protein ligase 1)
- MVP (major vault protein)
- MYO6 (myosin VI)
- NAGLU (N-acetyl-alpha-glucosaminidase)
- NCDN (neurochondrin)
- NIT1 (nitrilase 1)
- NUFIP1 (nuclear FMR1 interacting protein 1)
- OAS2 (2'-5'-oligoadenylate synthetase 2)
- OAT (ornithine aminotransferase)
- PAF1 (PAF1 component of Paf1/RNA polymerase II complex)
- PRPF31 (pre-mRNA processing factor 31)
- PRRC2B (proline rich coiled-coil 2B)
- PTER (phosphotriesterase related)
- QRICH1 (glutamine rich 1)
- RAD50 (RAD50 double strand break repair protein)
- RBM27 (RNA binding motif protein 27)
- RBM34 (RNA binding motif protein 34)
- RCC1 (regulator of chromosome condensation 1)
- RDH13 (retinol dehydrogenase 13)
- RFX1 (regulatory factor X1)
- RNF7 (ring finger protein 7)
- RNPEP (arginyl aminopeptidase)
- RPS6KA3 (ribosomal protein S6 kinase A3)
- SGSH (N-sulfoglucosamine sulfohydrolase)
- SLFN5 (schlafen family member 5)
- SNAPIN (SNAP associated protein)
- SNX18 (sorting nexin 18)
- SPATS2L (spermatogenesis associated serine rich 2 like)
- SRGAP2 (SLIT-ROBO Rho GTPase activating protein 2)
- TAF10 (TATA-box binding protein associated factor 10)
- TBL1XR1 (TBL1X/Y related 1)
- THOP1 (thimet oligopeptidase 1)
- THSD7A (thrombospondin type 1 domain containing 7A)
- TMC5 (transmembrane channel like 5)
- TMEM238 (transmembrane protein 238)
- TRAPPC5 (trafficking protein particle complex subunit 5)
- TSEN34 (tRNA splicing endonuclease subunit 34)
- TUBAL3 (tubulin alpha like 3)
- TXNDC17 (thioredoxin domain containing 17)
- UBE4A (ubiquitination factor E4A)
- VPS18 (VPS18 core subunit of CORVET and HOPS complexes)
- WRAP53 (WD repeat containing antisense to TP53)
- ZFAND6 (zinc finger AN1-type containing 6)
- ZNF296 (zinc finger protein 296)
- ZNF671 (zinc finger protein 671)

Lower abundance (97):
ACSL1, AK9, ANKRD17, ANKZF1, AP1M1, ARSB, ATP2B1, ATP6V1F, BASP1, BLMH, BRD1, BRD4, CDK5RAP1, CDS1, CENPH, CEP104, CHAF1A, COQ7, CSNK1E, CXXC5, DNAJC5, DOCK6, DPH2, EDC3, ETFA,
ETFB, FTH1, FXR2, GCAT, GTPBP6, H2AC3P, IGF2R, IMMP2L, INTS3, ISCA1, JUN, KIF23, KRT4, LOC105371242, LOC105378547, LPXN, MAP1B, MEA1, MED29, MIA2, MIR513A1, MRPS6, MTCH1, MTFR1, NEDD1,
NFRKB, NUP188, NUP85, NUP88, ORC3, OSBPL8, OXCT1, PBRM1, PDS5B, PET100, PFN2, PGP, PNO1, PPIL1, PRR15, PSEN1, PVOP2, PYROXD2, RAC1, RAD18, RILPL1, RNF5, RPS27L, RPTOR, RSPRY1,
SKIC3, SLC25A4, SLC75A1, SMAD3, SMAD5, SMC1B, SPNS1, SRC, TCF20, TMOD2, TRAFD1, TRAPPC6B, TUB, TUBB4A, TUFT1, URB1, USP11, USP33, VMA12, ZMYND11, ZNF512, ZNF609
